Gene list: MP_HEPATIC_NECROSIS
Species: Mus musculus
Database: MSigDB 2026.2.Mm, Mammalian Phenotype Ontology
Description: morphological changes resulting from pathological death of liver tissue; usually due to irreversible damage
Exact source: MP:0001654

Members (81):
- Polg (polymerase (DNA directed), gamma)
- Amacr (alpha-methylacyl-CoA racemase)
- Tlr4 (toll-like receptor 4)
- Meg3 (maternally expressed 3)
- Cox14 (cytochrome c oxidase assembly protein 14)
- Igfbp1 (insulin-like growth factor binding protein 1)
- Il22 (interleukin 22)
- Krt18 (keratin 18)
- G6pc1 (glucose-6-phosphatase catalytic subunit 1)
- Lgals3 (lectin, galactose binding, soluble 3)
- C3 (complement component 3)
- Sidt2 (SID1 transmembrane family, member 2)
- Gnmt (glycine N-methyltransferase)
- Gstz1 (glutathione transferase zeta 1 (maleylacetoacetate isomerase))
- Aga (aspartylglucosaminidase)
- Vsir (V-set immunoregulatory receptor)
- Selp (selectin, platelet)
- Rela (Rela proto-oncogene, NFKB subunit)
- Cyp2c70 (cytochrome P450, family 2, subfamily c, polypeptide 70)
- Krt8 (keratin 8)
- Fas (Fas cell surface death receptor)
- Spta1 (spectrin alpha, erythrocytic 1)
- Mme (membrane metallo endopeptidase)
- Neurl3 (neuralized E3 ubiquitin protein ligase 3)
- Nr1h4 (nuclear receptor subfamily 1, group H, member 4)
- Jun (Jun proto-oncogene, AP-1 transcription factor subunit)
- Mst1r (macrophage stimulating 1 receptor (c-met-related tyrosine kinase))
- Fga (fibrinogen alpha chain)
- Pzp
- Ada (adenosine deaminase)
- Anks6 (ankyrin repeat and sterile alpha motif domain containing 6)
- Plg (plasminogen)
- Ccr2 (C-C motif chemokine receptor 2)
- Bub1 (BUB1, mitotic checkpoint serine/threonine kinase)
- Socs1 (suppressor of cytokine signaling 1)
- Fasl (Fas ligand)
- Flna (filamin, alpha)
- Abcb4 (ATP-binding cassette, sub-family B member 4)
- Lif (leukemia inhibitory factor)
- Sptb (spectrin beta, erythrocytic)
- Slc26a1 (solute carrier family 26 (sulfate transporter), member 1)
- Stat1 (signal transducer and activator of transcription 1)
- Serpinc1 (serine (or cysteine) peptidase inhibitor, clade C (antithrombin), member 1)
- Nf1 (neurofibromin 1)
- Pex1 (peroxisomal biogenesis factor 1)
- Proc (protein C)
- Slc19a3 (solute carrier family 19, member 3)
- Mug1 (murinoglobulin 1)
- Pik3r1 (phosphoinositide-3-kinase regulatory subunit 1)
- Selenov (selenoprotein V)
- Timp3 (tissue inhibitor of metalloproteinase 3)
- Cxcl12 (C-X-C motif chemokine ligand 12)
- Nrbf2 (nuclear receptor binding factor 2)
- Gimap5 (GTPase, IMAP family member 5)
- Chd2 (chromodomain helicase DNA binding protein 2)
- Ikzf1 (IKAROS family zinc finger 1)
- Clca2 (chloride channel accessory 2)
- Bcs1l (BCS1 homolog, ubiquinol-cytochrome c reductase complex chaperone)
- Pros1 (protein S (alpha))
- Inha (inhibin alpha)
- Rhbdd3 (rhomboid domain containing 3)
- Il6 (interleukin 6)
- Jarid2 (jumonji and AT-rich interaction domain containing 2)
- Foxp3 (forkhead box P3)
- Il27ra (interleukin 27 receptor, alpha)
- Itgb3 (integrin beta 3)
- Unc93b1 (unc-93 homolog B1, TLR signaling regulator)
- Pafah2 (platelet-activating factor acetylhydrolase 2)
- Bccip (BRCA2 and CDKN1A interacting protein)
- Pdcd1 (programmed cell death 1)
- Tgfb1 (transforming growth factor, beta 1)
- Ptpn11 (protein tyrosine phosphatase, non-receptor type 11)
- Ifng (interferon gamma)
- Asah1 (N-acylsphingosine amidohydrolase 1)
- Pkhd1 (polycystic kidney and hepatic disease 1)
- Scg5 (secretogranin V)
- Trex1 (three prime repair exonuclease 1)
- Rc3h1 (RING CCCH (C3H) domains 1)
- C5ar2 (complement component 5a receptor 2)
- Fkbp1a (FK506 binding protein 1a)
- Mtf1 (metal response element binding transcription factor 1)
